endocardial cushion development
Canis lupus familiaris, Gene Ontology annotations

The progression of a cardiac cushion over time, from its initial formation to the mature structure. The endocardial cushion is a specialized region of mesenchymal cells that will give rise to the heart septa and valves.

Identifier: GO:0003197
Parent terms: is a mesenchyme development; part of heart development
Child terms with annotated genes: endocardial cushion morphogenesis (17); endocardial cushion cell differentiation (2)
Aspect: biological process
Evidence codes: IEA electronic annotation

Genes annotated directly: involved in, IEA (4):
BMP4, BMPR2, FOXF1, GATA4

Further genes annotated to more specific terms (18):
- ACVR1 (activin A receptor type 1)
- ADAMTS5 (ADAM metallopeptidase with thrombospondin type 1 motif 5)
- BMP7 (bone morphogenetic protein 7)
- BMPR1A (bone morphogenetic protein receptor type 1A)
- ENG (endoglin)
- GATA5 (GATA binding protein 5)
- HEYL (hes related family bHLH transcription factor with YRPW motif like)
- ISL1 (ISL LIM homeobox 1)
- JAG1 (jagged canonical Notch ligand 1)
- NOG (noggin)
- NOTCH1 (notch receptor 1)
- SMAD4 (SMAD family member 4)
- SNAI1 (snail family transcriptional repressor 1)
- SOX9 (SRY-box transcription factor 9)
- TBX2 (T-box transcription factor 2)
- TBX20 (T-box transcription factor 20)
- TGFB2 (transforming growth factor beta 2)
- TGFBR2 (transforming growth factor beta receptor 2)
